# RNA 5'-end processing (GO:0000966)

Organism: Mus musculus
Source: miEAA, GO Annotations indirect mature

microRNAs (14):
mmu-miR-17-5p, mmu-miR-1b-5p, mmu-miR-297b-3p, mmu-miR-466a-3p, mmu-miR-466b-3p, mmu-miR-466c-3p, mmu-miR-466d-3p, mmu-miR-466e-3p, mmu-miR-466f-3p, mmu-miR-466l-3p, mmu-miR-466m-3p, mmu-miR-466o-3p, mmu-miR-466p-3p, mmu-miR-467g
